microRNA set: AACUGAC
Species: Mus musculus
Database: miEAA, miRBase Seed family mature

microRNAs (1):
mmu-miR-1936
